Relations of Homo sapiens LAMTOR5 in MSigDB transcription factor motif sets, through Pathway Commons

LAMTOR5 has its expression controlled by POU2F1.